Alphapolyomavirus muris: curated Gene Ontology annotations
Source: UniProt-GOA
Evidence codes: IPI physical interaction; ISS sequence or structural similarity

host cell nucleus (cellular component, GO:0042025)
- P0DOJ6 (Large T antigen): located in, ISS

3'-5' DNA helicase activity (molecular function, GO:0043138)
- P0DOJ6: enables, ISS

ATP hydrolysis activity (molecular function, GO:0016887)
- P0DOJ6: enables, ISS

protein binding (molecular function, GO:0005515)
- P0DOJ9 (Middle T antigen): enables, IPI with UniProtKB:P27986 PMID:11123912
